Transcription factor: FUS (FUS DNA/RNA binding protein)
Species: Homo sapiens
Database: TransmiR v3, literature

Activated microRNAs (2):
- hsa-mir-141: feedback loop; PMID 25004804
- hsa-mir-200a: feedback loop; PMID 25004804
